Organism: Mus musculus
Source: miEAA, miRPathDB GO Biological process mature

microRNAs (10):
mmu-miR-135a-5p mmu-miR-532-5p mmu-miR-511-5p mmu-miR-23b-3p mmu-miR-3078-5p mmu-miR-582-5p mmu-miR-23a-3p mmu-miR-449c-5p mmu-miR-449b mmu-miR-135b-5p

microRNA set: myeloid cell homeostasis
